# Esophoria

Organism: Homo sapiens
Source: Human Phenotype Ontology gene annotations

A form of strabismus with both eyes turned inward to a relatively mild degree, usually defined as less than 10 prism diopters.

Genes with this phenotype in their diseases (5):
- HOXB1 (homeobox B1): facial paresis, hereditary congenital, 3 (OMIM:614744, occasional)
- KIDINS220 (kinase D interacting substrate 220): Spastic paraplegia-intellectual disability-nystagmus-obesity syndrome (ORPHA:521390, frequent)
- MECR (mitochondrial trans-2-enoyl-CoA reductase): dystonia, childhood-onset, with optic atrophy and basal ganglia abnormalities (OMIM:617282, 1/7); MEPAN syndrome (ORPHA:508093, occasional)
- SCN8A (sodium voltage-gated channel alpha subunit 8): cognitive impairment with or without cerebellar ataxia (OMIM:614306, 1/1)
- TBX1 (T-box transcription factor 1): DiGeorge syndrome (OMIM:188400)

Identifier: HP:0025312
Parent terms: is a Esodeviation; is a Heterophoria
